# alkylglycerol kinase activity

Organism: Bos taurus
Source: Gene Ontology annotations
Aspect: molecular function
Evidence codes: IEA electronic annotation

Catalysis of the reaction: 1-alkyl-sn-glycerol + ATP = 1-alkyl-sn-glycerol 3-phosphate + ADP + 2 H+.

Genes annotated directly (2):
- DGKA (diacylglycerol kinase alpha): enables, IEA
- DGKZ (diacylglycerol kinase zeta): enables, IEA

Identifier: GO:0047649
Parent terms: is a kinase activity; is a phosphotransferase activity, alcohol group as acceptor
